Relations of Homo sapiens PTCRA in MSigDB transcription factor motif sets, through Pathway Commons

PTCRA has its expression controlled by FOXO4; TFCP2.